GO term: peptidyl-arginine hydroxylation
Species: Homo sapiens
Database: Gene Ontology annotations
Description: The hydroxylation of peptidyl-arginine to form peptidyl-hydroxyarginine.
Identifier: GO:0030961
Parent terms: is a peptidyl-arginine modification
Aspect: biological process
Evidence codes: TAS traceable author statement

Genes annotated directly (1):
- KDM8 (lysine demethylase 8 (putative)): involved in, TAS
